Organism: Homo sapiens
Source: DSigDB
Evidence: PubChem bioassay activity

Targets (1):
- ALDH1A1 (aldehyde dehydrogenase 1 family member A1): Potency 22.3872 uM

Compound: DEHP
